Organism: Mus musculus
Source: Gene Ontology annotations
Aspect: biological process
Evidence codes: IEA electronic annotation; IMP mutant phenotype; ISO sequence orthology; ISS sequence or structural similarity

Genes annotated directly (2):
- Fgf2 (fibroblast growth factor 2): involved in, ISS; IEA; ISO
- Zeb2 (zinc finger E-box binding homeobox 2): involved in, IMP PMID:16162653

GO term: positive regulation of lens fiber cell differentiation
Any process that activates or increases the frequency, rate or extent of lens fiber cell differentiation.
Identifier: GO:1902748
Synonyms: positive regulation of lens fibre cell differentiation; up regulation of lens fiber cell differentiation; up regulation of lens fibre cell differentiation; up-regulation of lens fiber cell differentiation; up-regulation of lens fibre cell differentiation; upregulation of lens fiber cell differentiation
Parent terms: is a positive regulation of epithelial cell differentiation; is a positive regulation of multicellular organismal process; is a regulation of lens fiber cell differentiation
Regulates: positively regulates lens fiber cell differentiation
